Organism: Homo sapiens
Source: ChEA3 tissue library, muscle
Content: genes co-expressed with the factor in samples of this tissue

Co-expressed genes (300):
SLC25A22 ARHGDIA SNAPC2 SLC52A2 IMPDH1 KDELR1 GNB2 TMEM214 REEP4 PLOD3 NCLN SH3GL1 CANT1 SLC35C1 LMF2 CDR2L RAB35 MBOAT7 GAS2L1 SYDE1 PRAF2 SPATA2L TLCD3A NACC1 MFSD12
GNAI2 LRRC8A SLC75A1 HM13 RAVER1 C11orf24 TMEM184B MARVELD1 SCARF2 TMED9 PRR7 SLC38A12 AMPD2 MYDGF GNB1 RCE1 PCNX3 ZYX KLHL17 YKT6 RGS19 DPM2 PGLS SLC35A2 PFN1
UBE2Z SEC61A1 LRRC59 TRIP6 POFUT2 PUSL1 P4HB FXYD5 ARF3 ELOVL1 PRELID1 FBXW9 B3GAT3 SLC39A7 BAX TGFB1 GNA12 CSK SHKBP1 MOGS AP2M1 SIGMAR1 PHLDA2 DAP PRKCSH
RELL2 CHPF2 SCAMP4 RAB5C NSMF GANAB COLGALT1 RPUSD1 CKAP4 RAB34 LDOC1 ASPHD1 GRINA ACOT7 TLCD1 NDOR1 XPO6 USB1 RIC8A RHOG ZBTB9 TTYH3 TPD52L2 SDF4 SLC25A1
C1orf159 GATAD2A U2AF2 PTBP1 TSEN34 ERF COTL1 FKBP1A RUSF1 SH3BGRL3 YIF1B CFL1 KCTD5 SND1 NT5DC2 CBARP DDOST MTHFD1L CHPF SHISA5 LPCAT1 SHB VASP PIEZO1 CCDC137
B3GALT6 AP2A1 SLC35B2 TMEM115 ATP13A1 PPP1R18 ARFIP2 TSPO RHOC SLC10A3 ZDHHC8 SLC1A5 MGAT1 RNF26 GMPPA CEP170B WIZ YIPF3 SHC1 TOX2 CLTA SLC7A1 CD276 ZNF598 FAM174C
C17orf100 LRRC42 PI4K2A SURF4 SIRT6 SF3B4 BET1L TRPV4 MEX3D FURIN GFUS TOR4A TNFRSF10B WDR1 ACTB TTLL12 FKBP10 ADAT3 CLSTN1 VKORC1 APMAP SCAMP2 TFE3 FOSL1 MYO9B
SMPD2 TRAF7 SLC9A1 MAPK7 MTCH1 DNAJC5 MYD88 CAMK2N2 STX5 CHST14 YRDC AP2A2 HMGA1 P3H3 MEN1 EFEMP2 ACD GORASP2 TAGLN2 TRIM11 PRXL2B LRFN4 SLC35H1 FOXD1 ALG2
NCDN ZDHHC18 PTPN9 CERS2 YDJC MAP1S RNPEP CLPTM1L IP6K1 PLOD1 TOR1A APRT PYCR3 PLXNA3 ARPC4 XXYLT1 TM9SF1 ARFGAP1 MANBAL MAGED1 NAT9 PIAS3 KDELR2 NRSN2 SLC38A10
MYADM COPE ALG3 ARPC1B ABL1 TAX1BP3 PMM1 VAV2 TMEM256-PLSCR3 ZNF580 MMP17 FGD1 MSTO1 PCGF2 PYCR1 QSOX2 TOMM34 PIERCE1 ZC3H7B EMP3 PDIA3 TUBA1C MARCHF4 TFG KIF3C
CLCF1 SRM PTMS PPP4C SEC24C CIB1 ERCC2 CORO1B ADISSP NLE1 RNF4 SMPD4 ELF4 ALG1 TRAF3 APC2 RNF145 FNDC4 AC018755.16 ECE1 RAB11FIP5 KIF7 LRRC41 CNPY3 PRKCD
AP2S1 CDC42EP1 SERP1 CD151 WDR45B PHF13 CREB3 CERCAM TCF3 TMEM198 AKT1 FBXL6 RELA FJX1 ZDHHC12 FOXC2 PES1 CD99 TBC1D10A ACTG1 RPN2 DCTD GBA1 NADK RABAC1

Transcription factor: KLF16 (KLF transcription factor 16)
